AP5M1
Homo sapiens, miEAA, NPInter mature

microRNAs (21):
hsa-miR-140-3p, hsa-miR-328-3p, hsa-miR-200b-3p, hsa-miR-27b-3p, hsa-miR-33b-3p, hsa-miR-485-3p, hsa-miR-200c-3p, hsa-miR-379-3p, hsa-miR-324-3p, hsa-miR-5590-3p, hsa-miR-33a-3p, hsa-miR-342-3p, hsa-miR-142-3p, hsa-miR-340-5p, hsa-miR-3529-5p, hsa-miR-670-5p, hsa-miR-154-3p, hsa-miR-196b-3p, hsa-miR-429, hsa-miR-382-5p, hsa-miR-539-3p
